Organism: Danio rerio
Source: FishEnrichr library GO Biological Process 2018
Set type: genes annotated to a Gene Ontology biological process

Genes (45):
acvr1l, bmp10, bmp15, bmp16, bmp2a, bmp2b, bmp4, bmp5, bmp6, bmp7a, bmp7b, bmp8a, bmpr1aa, bmpr1ab, bmpr1ba, bmpr1bb, bmpr2a, bmpr2b, ccn6, fcho1, gdf2, gdf3, gdf5, gdf6a, gdf6b,
gdf7, gdf9, grem2b, hjv, inppl1a, lef1, LOC101885590, ndr1, ndr2, rgma, rgmb, rgmd, scube1, smad1, smad5, spaw, tdgf1, tob1a, tob1b, zdhhc13

Gene list: BMP signaling pathway (GO:0030509)
